# WBP11

Organism: Homo sapiens
Source: miEAA, miRTarBase mature

microRNAs (32):
hsa-let-7b-5p hsa-let-7c-5p hsa-miR-1260a hsa-miR-1260b hsa-miR-1285-3p hsa-miR-136-5p hsa-miR-16-5p hsa-miR-188-3p hsa-miR-196a-3p hsa-miR-3156-3p hsa-miR-3187-5p hsa-miR-34a-5p hsa-miR-4312 hsa-miR-4421 hsa-miR-4496 hsa-miR-4722-3p hsa-miR-4797-5p hsa-miR-496 hsa-miR-5093 hsa-miR-5189-5p hsa-miR-5687 hsa-miR-5699-3p hsa-miR-612 hsa-miR-643 hsa-miR-649
hsa-miR-661 hsa-miR-6727-3p hsa-miR-6747-3p hsa-miR-6860 hsa-miR-877-5p hsa-miR-939-3p hsa-miR-98-5p
